GO term: negative regulation of GTPase activity
Species: Sus scrofa
Database: Gene Ontology annotations
Description: Any process that stops or reduces the rate of GTP hydrolysis by a GTPase.
Identifier: GO:0034260
Synonyms: down regulation of GTPase activity; down-regulation of GTPase activity; downregulation of GTPase activity; negative regulation of guanosinetriphosphatase activity
Parent terms: is a regulation of GTPase activity; is a negative regulation of biological process; is a negative regulation of hydrolase activity
Aspect: biological process
Evidence codes: IBA biological aspect of ancestor

Genes annotated directly (1):
- SH3BP4 (SH3 domain binding protein 4): involved in, IBA
